Organism: Homo sapiens
Source: Enrichr library PFOCR Pathways 2023
Set type: genes read from a pathway figure of a published paper
Resource: https://pfocr.wikipathways.org/

Genes (9):
- DEPTOR (DEP domain containing MTOR interacting protein)
- ELF3 (E74 like ETS transcription factor 3)
- PDK1 (pyruvate dehydrogenase kinase 1)
- RHEB (Ras homolog, mTORC1 binding)
- PTEN (phosphatase and tensin homolog)
- EIF4E (eukaryotic translation initiation factor 4E)
- TSC1 (TSC complex subunit 1)
- TSC2 (TSC complex subunit 2)
- MTOR (mechanistic target of rapamycin kinase)

Gene set: PMC2952191 F2
Study: PMC2952191
